D-loop DNA binding
Saccharomyces cerevisiae S288C, Gene Ontology annotations

Binding to a DNA D-loop. A D-loop is a three-stranded DNA structure formed by the invasion of a single DNA strand that base pairs with one strand of duplex DNA, while the rest of the double-stranded DNA does not unwind.

Identifier: GO:0062037
Synonyms: DNA displacement loop binding
Parent terms: is a DNA secondary structure binding
Aspect: molecular function
Evidence codes: IDA direct assay

Genes annotated directly (3):
- HFM1 (DNA helicase): enables, IDA PMID:28051769
- MSH4 (MutS family protein MSH4): contributes to, IDA PMID:30467025
- MSH5 (MutS family protein MSH5): contributes to, IDA PMID:30467025
